Organism: Homo sapiens
Source: Enrichr library Azimuth 2023
Set type: marker genes of a cell type
Resource: https://azimuth.hubmapconsortium.org/

Genes (9):
RAMP1, CSDC2, ALKAL1, SCUBE1, PDLIM7, TBC1D10A, MYLK, HSPB3, CNN1

Gene set: Lung v1-L2-Fibromyocyte
